Organism: Homo sapiens
Source: miEAA, miRPathDB GO Biological process mature

microRNAs (2):
- hsa-miR-223-3p
- hsa-miR-425-3p

microRNA set: mitochondrial DNA metabolic process
